Compound: L-leucine
Species: Homo sapiens
Database: DSigDB
Evidence: ChEMBL activity

Targets (5):
- CYP2D6 (cytochrome P450 family 2 subfamily D member 6 (gene/pseudogene))
- CYP1A2 (cytochrome P450 family 1 subfamily A member 2)
- CYP2C9 (cytochrome P450 family 2 subfamily C member 9)
- CYP3A4 (cytochrome P450 family 3 subfamily A member 4)
- CYP2C19 (cytochrome P450 family 2 subfamily C member 19)
